Organism: Homo sapiens
Source: Harmonizome dataset HuGE Navigator Gene-Phenotype Associations
Set type: phenotype
Association: gene-phenotype associations by automated GWAS curation
Measurement: genetic association by text-mining

Genes (25):
ADD1, APOA1, APOA4, APOA5, APOB, APOC3, APOE, ATF6, C5AR2, CETP, FADS1, LDLR, LPL, NR1H3, NR1H4, OSBPL10, OSBPL2, OSBPL9, PCDH15, PNPLA2, PPARA, PPARD, PPARG, RXRA, USF1

Gene set: Hyperlipidemia, Familial Combined
